Cell type: Cortical thymus epithelial cell, Thymus
Species: Homo sapiens
Database: CellMarker 2.0
Cell Ontology: CL:0000066
Papers: Isolation of myeloid dendritic cells and epithelial cells from human thymus. Journal of visualized experiments : JoVE 2013 (PMID 24084687)
Tissue: Thymus
Condition: normal

Marker genes (3):
- CDR2 (cerebellar degeneration related protein 2): experiment (PMID 24084687)
- EPCAM (epithelial cell adhesion molecule): experiment (PMID 24084687)
- PTPRC (protein tyrosine phosphatase receptor type C): reported as CD45; experiment (PMID 24084687)
